Organism: Xenopus laevis
Source: Alliance of Genome Resources disease annotations
Evidence codes: IEA electronic annotation

Associated genes (2):
- slc7a14.L (solute carrier family 7 member 14 L homeolog): implicated via orthology, IEA based on SLC7A14 (Hsa)
- slc7a14.S (solute carrier family 7 member 14 S homeolog): implicated via orthology, IEA based on SLC7A14 (Hsa)

Disease: retinitis pigmentosa 68
A retinitis pigmentosa that has material basis in mutation in the SLC7A14 gene on chromosome 3q26.
Identifier: DOID:0110374
Synonyms: RP68; SLC7A14-RELATED CONDITION
Parent terms: is a autosomal recessive disease; is a retinitis pigmentosa
